# azole transmembrane transporter activity

Organism: Rattus norvegicus
Source: Gene Ontology annotations
Aspect: molecular function
Evidence codes: ISO sequence orthology

Enables the directed movement of azoles, heterocyclic compound found in many biologically important substances, from one side of a membrane to the other.

Genes annotated directly (1):
- Slc28a1 (solute carrier family 28 member 1): enables, ISO

Further genes annotated to more specific terms (13):
Slc15a4, Slc19a2, Slc19a3, Slc22a1, Slc22a2, Slc25a19, Slc25a19l1, Slc38a3, Slc38a5, Slc44a4, Slc47a1, Slc66a1, Slc7a1

Identifier: GO:1901474
Parent terms: is a transmembrane transporter activity
Child terms with annotated genes: L-histidine transmembrane transporter activity (5); thiamine transmembrane transporter activity (8); azole:proton antiporter activity (2)
